# TG(20:0/22:5(7Z,10Z,13Z,16Z,19Z)/22:5(7Z,10Z,13Z,16Z,19Z))

Organism: Homo sapiens
Source: Harmonizome dataset HMDB Metabolites of Enzymes
Set type: metabolite
Association: protein-metabolite associations by manual literature curation
Measurement: association by literature curation

Genes (34):
- APOA1 (apolipoprotein A1)
- APOA4 (apolipoprotein A4)
- APOA5 (apolipoprotein A5)
- APOB (apolipoprotein B)
- APOC3 (apolipoprotein C3)
- APOE (apolipoprotein E)
- CD36 (CD36 molecule (CD36 blood group))
- CEL (carboxyl ester lipase)
- CES1 (carboxylesterase 1)
- CETP (cholesteryl ester transfer protein)
- CPT1A (carnitine palmitoyltransferase 1A)
- CPT1B (carnitine palmitoyltransferase 1B)
- CPT2 (carnitine palmitoyltransferase 2)
- DGAT1 (diacylglycerol O-acyltransferase 1)
- DGAT2 (diacylglycerol O-acyltransferase 2)
- LIPA (lipase A, lysosomal acid type)
- LIPC (lipase C, hepatic type)
- LIPE (lipase E, hormone sensitive type)
- LIPF (lipase F, gastric type)
- LIPG (lipase G, endothelial type)
- LPL (lipoprotein lipase)
- MGLL (monoglyceride lipase)
- MOGAT1 (monoacylglycerol O-acyltransferase 1)
- MOGAT2 (monoacylglycerol O-acyltransferase 2)
- MOGAT3 (monoacylglycerol O-acyltransferase 3)
- MTTP (microsomal triglyceride transfer protein)
- P4HB (prolyl 4-hydroxylase subunit beta)
- PLB1 (phospholipase B1)
- PNLIP (pancreatic lipase)
- PNLIPRP1 (pancreatic lipase related protein 1)
- PNLIPRP2 (pancreatic lipase related protein 2 (gene/pseudogene))
- PNPLA3 (patatin like domain 3, 1-acylglycerol-3-phosphate O-acyltransferase)
- PNPLA4 (patatin like domain 4, phospholipase and triacylglycerol lipase)
- SLC27A1 (solute carrier family 27 member 1)

Link: http://www.hmdb.ca/metabolites/HMDB46202
